Organism: Homo sapiens
Source: ChEA3 tissue library, circulatory
Content: genes co-expressed with the factor in samples of this tissue

Co-expressed genes (300):
RPL21P7, RPL23AP3, RPL21P2, FTH1P10, THAP2, DIRAS2, RP11-566K19.12, RP11-10G12.2, COXFA4P2, RP11-434J24.2, CTD-2014B16.2, AC090602.2, PSMA6P2, GZMH, AP000797.1, RPL18P13, RP11-953B20.2, MGC2752, RP11-690D19.1, PA2G4P4, RP11-118F2.2, GPR84, RP11-360D2.2, RPL21P129, FTH1P23,
RPL21P13, RPL30P14, HCST, AC007383.6, RP11-425L10.1, DTHD1, GADD45G, RP11-331G2.6, EIF4A1P13, RP1-181J22.1, RP11-175B9.3, RP11-179H18.5, RP11-112N23.1, RP11-1079K10.1, CD52, RP11-383G10.3, PIWIL1, RP11-325E5.4, DBIP1, RP1-232L24.1, COX7A2P2, RPS3P1, AC007881.4, AC013429.4, IL1RN,
RP11-147K6.2, RPL21P126, RPL15P20, TMPRSS7, RPL10P14, RPL21P116, AL928654.7, FUT6, RPS27P15, RP3-454G6.2, RP1-102E24.9, RP11-166B14.1, RPS5P2, RPL34P31, ELOBP1, RP3-423B22.5, RPL23AP46, AC145141.1, RP11-546B8.3, CRTAM, RP11-345J4.6, RP11-165H4.2, RP11-254A17.1, RP1-95L4.3, RP11-486A14.1,
CDH18, CARM1LP, FTH1P3, RP11-496H15.2, NPM1P18, CTD-3214H19.12, ELOBP2, ACER1, RP5-1056L3.3, CFHR3, NBPF17P, AC013429.5, AC093716.1, RP11-208P4.1, RP11-543P15.1, AC072052.7, AL691477.1, RP11-360O19.5, AC073325.2, AC104634.3, AC007347.1, RP11-415I12.1, RPS15AP11, RPL41P2, RPL36AP55,
RP11-492M23.2, AC005262.4, AC004824.1, AC004824.2, RPL7P29, MYL6P1, STAT4, RP11-332E4.1, AC010677.5, RP11-57G10.1, RPS27P23, RP11-291H24.1, IL23A, RP11-1042B17.2, RP11-216P16.6, AC009413.2, RP11-191L9.5, AC017079.4, RPL23AP41, APOBEC3H, DUSP2, AP000687.1, AC002075.4, AC079922.2, RPL6P27,
CTD-2301A4.1, C2orf80, AC009517.2, RP11-157L10.1, ICOS, RPL3P13, RP11-347C18.1, DSG3, RPS18P13, CTD-2027G2.1, RPL35P8, FTH1P4, DOK2, HSPE1P7, RP11-397E7.2, AC019129.1, CTD-2061E19.1, RPL35P3, RPS27P14, CTD-2583A14.1, AC012671.2, RP11-389O22.4, RP11-344H11.5, RP11-389O22.5, RPL17P51,
AL645728.1, RP11-445N18.3, BATF, RPS20P2, RP11-764I5.1, ZEB2P1, RP11-120J4.1, CTB-1048E9.7, RP11-438P9.1, RPL21P6, RP11-351E7.2, CTB-2L9.1, FTLP6, PDCD5P2, FTH1P11, RP11-126M14.1, RP11-20O24.1, RP11-447H19.4, AC079354.6, CTD-2186M15.1, RPL34P3, RPL37AP8, CALCB, NIFKP3, RP11-115D7.3,
RGCC, RP11-213N20.1, RPL35P1, RP11-34P1.4, SPATA31A7, RPS15AP25, RPL32P28, AC016691.2, AC074019.2, RP11-57G22.1, TREM2, RP11-25I15.1, ARHGAP9, HLA-DRA, RPL10P3, SLC25A5P6, RP11-631M6.2, HSPE1P9, RP3-399J4.2, RPS12P24, RP11-463H24.1, RPL34P1, RP11-343B5.1, FOSB, RPS17P8,
HNF1A, RP3-455J7.3, RPL36AP53, RPL23AP44, RP11-6C10.1, AC005786.3, APOC1P1, AC015977.5, SEM1P1, SH2D2A, FAR2P3, RP13-130D24.1, LPAL2, RP11-195C7.2, SLIRP-OT1, YPEL5, NBPF19, RBM48, UBBP1, RPL39P, RP11-501C14.9, CYCSP35, RP11-193E15.4, RPL34P26, RPL23AP27,
RPS27P25, RP11-405L18.4, AC004938.5, RP11-34P1.2, CTD-2593A12.4, CTB-63M22.1, RP11-283C24.2, GNG5P3, RPL21P42, IGHVII-44-3, FAM133DP, AC083863.5, EOMES, RPL21P43, NBPF9, RP11-510M2.7, RPL21P112, IL2RB, EIF4A1P3, RPL17P22, RP11-79E3.1, RP1-6P5.2, AC093826.1, RPL3P4, CHURC1-FNTB,
TPRG1, TPSB2, CTC-550B14.1, RPL34P23, RPS29P6, RPL37P23, SELENOK, RPL10AP5, RP11-490K7.1, FAUP1, GZMK, SEC62, AC093106.4, C3AR1, RPL23AP72, RPL23AP83, BEND2, RPL34P33, MTND3P25, RP11-318G8.1, RP11-452K12.6, RP11-69L16.5, RP11-109P14.8, RP11-366L18.1, SAP18P2,
RP11-231P20.6, AC097713.5, CD8A, RP11-466F5.6, PSTPIP1, RPL21P103, RPL23AP8, CST7, RPL26P34, P2RY10, CD247, GJB2, RP3-393E18.1, RP11-481E4.1, TMEM239, RP5-837I24.5, P2RY8, CTC-340A15.1, RPL23AP95, AC013404.1, RPSAP12, RPL27AP, RPL13AP7, RP11-416L21.1, PTMAP8

Transcription factor: ZNF454 (zinc finger protein 454)
